Organism: Mus musculus
Source: RegNetwork

Targets (958):
1600012H06Rik 5031439G07Rik 9930012K11Rik Aak1 Abcb9 Abcc10 Abcc5 Abcg1 Abl2 Acer2 Acot11 Acta1 Actl6a Actr2 Acvr1b Acvr1c Acvr2a Adam15 Adamts12 Adamts15 Adamts5 Adamts8 Adh4 Adipor2 Adora2b
Adrb1 Adrb2 Adrb3 Aen Agap1 Ago4 Ahctf1 AI464131 AI597468 AI846148 Akap6 Aldh6a1 Alox12 Amer3 Ammecr1 Ammecr1l Amot Angptl2 Ankfy1 Ankrd49 Ankrd52 Ap1s1 Ap2s1 Apba1 Apbb3
App Aqp4 Araf Arhgap12 Arhgap17 Arhgap20 Arhgap21 Arhgap26 Arhgap28 Arhgap33os Arhgef15 Arid1b Arid3a Arid3b Arid3c Arl4d Arl5a Armc8 Arpp19 Arpp21 Arrdc4 Asap1 Asic1 Atg16l1 Atg4b
Atosb Atp2a2 Atp2b3 Atp2b4 Atrnl1 Atxn1 Atxn1l Atxn7l3b AU019823 AW549877 B3galt1 B3gat3 B3gnt1 Bach1 Bahd1 Banf2 BC024659 Bcap29 Bckdk Bcl2l1 Bcl7a Bcl7c Begain Best2 Bhlhb9
Bin3 Birc6 Bloc1s6 Braf Brd3 Brwd1 Bsn Btbd3 Btbd9 Btg2 Bzw1 Bzw2 Ca2 Cacfd1 Cacna1d Cacna1e Cacnb4 Cadm2 Cald1 Calm1 Calu Cap1 Cask Caskin1 Casp3
Cbx2 Cbx5 Ccdc25 Ccdc60 Ccnd1 Ccnd2 Ccnj Ccny Ccr7 Cd164 Cd200r1 Cd276 Cdc25a Cdc34 Cdv3 Cecr2 Celf2 Cemip2 Cep120 Cep135 Cep164 Cercam Cgnl1 Chd4 Chd9
Chp1 Chrd Clasp2 Cldn12 Clp1 Clpb Clta Cnnm4 Cnot2 Cntrl Cobll1 Coil Col14a1 Col15a1 Col1a2 Col24a1 Col27a1 Col4a1 Col4a2 Col4a5 Col5a2 Cox7b Cpa4 Cpd Cpeb2
Cpeb3 Cpm Cpsf4 Crct1 Crem Crk Crtac1 Crtam Crtap Cry2 Csnk1d Csnk2a1 Csprs Csrnp2 Ctdspl Ctdspl2 Ctif Ctns Cxcl17 Cyb561d1 Cyp46a1 D16Ertd472e D630008O14Rik Dab1 Dagla
Dapk1 Dcaf15 Dcun1d2 Dcun1d3 Dcx Ddi2 Ddn Ddx19a Ddx19b Defb12 Dema1 Dennd6b Dgka Dhx57 Diaph2 Dkk3 Dlc1 Dlgap1 Dlgap4 Dlst Dmd Dmp1 Dmrtc2 Dnaja2 Dnajb12
Dnajb9 Dnajc1 Dnajc25 Dnase1l2 Dock3 Dot1l Dpf2 Dpp3 Dpp4 Dst Dtx2 Dtx4 Dusp1 Dusp16 Dusp22 Dusp4 Dusp6 Dusp7 Dusp9 Dyrk1a Dzip1 E2f2 E2f5 E2f6 Eda
Edem3 Edn1 Eea1 Efhd2 Efna1 Egln2 Eif4g2 Eif5b Eif6 Elf2 Elovl4 Elp1 Eml6 Entpd7 Entrep2 Eogt Epb41l1 Epc2 Epha4 Epha7 Ercc6 Ergic1 Ero1a Espl1 Esr2
Esrrb Esyt1 Etnk1 Etnk2 Exoc6b Ezh2 Fam135a Fam184b Fam43a Farp1 Fas Fasl Fate1 Faxc Fbxl12 Fbxl14 Fbxo30 Fbxo32 Fcgbpl1 Fgd6 Fgf4 Fhip2b Fig4 Fign Fmr1
Fndc3a Fndc3b Fnip1 Fnip2 Foxp2 Fras1 Frem2 Frmd4b Frmd5 Frs2 Gabpa Gale Galnt1 Galnt2 Galnt7 Gas7 Gatm Gcnt4 Gdap2 Gdf6 Gdpd1 Gfpt1 Gga3 Ghr Gipc1
Gk Gm10128 Gm1587 Gm904 Gnal Gng5 Gnptab Gns Golga7 Golt1b Gpat4 Gpatch2 Gpatch3 Gpcpd1 Gpr137 Gpr137b Gpr156 Gpr157 Gpr45 Gprc5c Gpx5 Gpx7 Greb1 Greb1l Grid2ip
Grik2 Grin2b Grpel2 Gsk3b Gspt1 Gtf2i Gxylt1 Habp4 Hand1 Hap1 Has2 Hdgfl3 Hdlbp Hectd2 Hic1 Hic2 Hif1an Hif3a Hk2 Hlf Hmcn1 Hmga1 Hmga1b Hmga2 Hmox2
Hook1 Hoxa1 Hoxc9 Hoxd1 Hoxd13 Hrnr Hsd11b1 Hsd3b2 Hspb2 Htr4 Iars1 Idnk Igdcc3 Igdcc4 Igf1 Igf1r Igf2bp1 Igf2bp2 Igf2bp3 Iglon5 Igsf1 Igsf9 Ikbke Ikzf2 Il10
Il12a Il13 Il1a Il36rn Il6 Impg2 Ing3 Inhbc Ino80d Inpp5a Insr Ints2 Ints6l Iqcb1 Iqgap2 Itgb3 Josd2 Katnbl1 Kcnc1 Kcnc2 Kcnc3 Kcnc4 Kcnk18 Kctd17 Kctd21
Kdm3a Kdm5a Kdm5b Khsrp Kif1b Kif21b Kif23 Kif2a Klc4 Klf14 Klf8 Klhdc8b Klhl13 Klhl23 Klhl24 Klhl31 Klhl6 Klhl9 Klk10 Klkb1 Kmt2b Kmt2e Kndc1 Kremen1 Krt16
Lalba Lbh Lbr Lcor Lcorl Leprotl1 Letmd1 Lgals1 Lgr4 Lhx9 Limd1 Limd2 Limk2 Lin28a Lin28b Lingo1 Lingo2 Liph Lmbr1l Lmx1a Lonrf3 Loricrin Loxl3 Lpgat1 Lratd2
Lrfn4 Lrig1 Lrig2 Lrig3 Lrrc20 Lrrc58 Lsm11 Ltn1 Luc7l3 Ly6g6c Map3k1 Map3k3 Map4k3 Map4k4 Mapk6 Mapk9 Marveld2 Masp1 Matcap1 Mbtd1 Mbtps2 Mdfi Mecp2 Med8 Medag
Meis3 Mex3a Mga Mgat4a Mgll Mief1 Mif4gd Mindy2 Mll2 Mllt10 Mmp11 Mmp14 Mnt Mob4 Ms4a13 Ms4a8a Msi2 Msr1 Mtpn Mxd1 Mycbp Mycl Mycn Myo1c Myo1f
Myocd Myrip Naa30 Nap1l1 Napepld Nat8l Nceh1 Ncoa3 Ndrg2 Ndst2 Ndst3 Nedd4l Nefm Nek3 Nemp1 Neo1 Nfatc3 Nfxl1 Ngf Nid2 Nipal4 Nkap Nkd1 Nkiras2 Nlk
Nme4 Nme6 Nod2 Nol4l Nova1 Npepl1 Nphp3 Nr6a1 Nrarp Nras Nrbp1 Nrg1 Nrk Nrp2 Nrtn Nsmce2 Ntn1 Numbl Nxt2 Odz2 Olr1 Onecut1 Onecut2 Onecut3 Osmr
Otof Oxa1l P4ha2 Pak1 Pald1 Palm3 Panx2 Pappa Pard6b Pax3 Pbrm1 Pbx1 Pbx2 Pbx3 Pcdh19 Pcdh20 Pcyt1b Pde1c Pdgfb Pdpk1 Peg10 Penk Pgm2l1 Pgrmc1 Phf8
Piga Pik3ip1 Pitpnm3 Pla2g15 Plagl2 Pld3 Pld5 Plekha4 Plekhg6 Plekhh1 Plekho1 Plpp6 Plxna4 Plxnc1 Plxnd1 Pnkd Poglut1 Pogz Poli Polr3d Ppargc1a Ppargc1b Ppm1f Ppme1 Ppp1r16b
Ppp2r1b Ppp2r2a Ppt2 Pptc7 Prdm1 Prdm2 Prlr Prmt2ip Prpf38b Prr14l Prr18 Prrg3 Prrx1 Prss22 Prtg Psd3 Psmd2 Psors1c2 Pten Pth Ptprd Ptpru Pus10 Pxdn Pygo2
Qars1 Rab11fip1 Rab11fip4 Rab15 Rab40c Rab6b Rab8b Rabl3 Ralb Ralgps2 Rasgrp1 Rasl10b Rb1 Rbfox1 Rbfox2 Rbm38 Rbpj Rcn1 Rdh10 Rdx Reep1 Rell2 Rfx6 Rgs16 Rgs8
Rgs9bp Rictor Ring1 Riok3 Rnf170 Rnf20 Rnf207 Rnf38 Rnf44 Rnf5 Rnf7 Ro60 Rorc Rpusd3 Rpusd4 Rragd Rrm2 Rrp12 Rspo2 Rtca Rtl3 Rufy3 Runx1t1 Sack1g Sall3
Sall4 Samtor Sbk1 Sbno1 Scd2 Scn11a Scn5a Scn8a Scyl3 Sdk1 Sec14l1 Sec16b Sec24c Sec31a Sema4c Sema4f Sema4g Sema6a Senp2 Senp5 Setmar Sfmbt1 Sh2b3 Shkbp1 Siral2
Sirpa Skap2 Skida1 Skil Skor1 Slamf6 Slc10a6 Slc10a7 Slc12a9 Slc14a2 Slc16a14 Slc16a9 Slc20a1 Slc22a23 Slc25a18 Slc25a24 Slc25a27 Slc2a12 Slc30a1 Slc30a4 Slc31a1 Slc31a2 Slc35c1 Slc35d2 Slc38a6
Slc4a4 Slc4a7 Slc4a8 Slc5a6 Slc5a9 Slc60a1 Slc6a1 Slc6a15 Slc6a5 Slc7a14 Slc8a2 Slc8b1 Slco5a1 Slf2 Slitrk5 Smarca1 Smarcad1 Smarcc1 Smim3 Smyd4 Snai3 Snap23 Snd1 Snx16 Snx30
Soat2 Socs1 Sowaha Sox13 Sp8 Spag16 Spata2 Speg Spred3 Spryd4 Sptbn4 Srebf2 Srek1 Srgap3 St6gal1 St8sia1 Stab2 Stard3nl Stat3 Stimate Stk36 Stk39 Stk40 Stox2 Strbp
Stx17 Stx3 Stxbp5 Styk1 Sub1 Surf4 Swt1 Syncrip Syt1 Syt11 Syt7 Tab2 Taf5 Taf9b Taok1 Tarbp2 Tbkbp1 Tbx5 Tcf3 Tcf4 Tcf7l2 Tcta Tead3 Tead4 Tecpr2
Tet2 Tet3 Tex21 Tgds Tgfbr1 Tgfbr3 Thbs1 Thoc1 Thoc2 Tia1 Timm17b Tlnrd1 Tmed5 Tmem107 Tmem121b Tmem167 Tmem198b Tmem231 Tmem41a Tmem65 Tmod2 Tmpo Tmprss11f Tmprss2 Tnfaip3
Tnfaip8l3 Tnfrsf1b Tnik Tob2 Tor1aip2 Tpp1 Trabd Traf3 Trappc1 Trhde Trib1 Trib2 Trim33 Trim41 Trim6 Trim67 Trim71 Trmt11 Trp53 Trpc7 Trpm6 Tsc1 Tsc22d2 Tspan18 Tspan2
Tspan5 Ttc14 Ttll4 Ttpal Tusc2 Tut4 Tvp23b Txlna Txlng Ubn2 Ufl1 Ugcg Uggt1 Uhrf2 Ulk2 Unc5a Upk1a Usp12 Usp21 Usp24 Usp32 Usp38 Usp47 Uspl1 Utrn
Vamp1 Vash2 Vav3 Vcf1 Vsnl1 Vstm5 Wasf1 Wasl Wdr37 Wnt1 Wnt9a Wnt9b Xirp1 Xk Xkr8 Xpo7 Xpot Ylpm1 Yod1 Ythdf3 Zbtb10 Zbtb16 Zbtb26 Zbtb39 Zbtb5
Zc3h3 Zc3hav1l Zcchc3 Zdhhc21 Zdhhc24 Zfhx4 Zfp185 Zfp202 Zfp248 Zfp275 Zfp280b Zfp282 Zfp322a Zfp341 Zfp354a Zfp354b Zfp362 Zfp462 Zfp512 Zfp512b Zfp516 Zfp553 Zfp583 Zfp644 Zfp689
Zfp697 Zfp710 Zfp740 Zfyve16 Zfyve26 Zmat4 Zscan12 Zswim5

Regulator: mmu-let-7g-5p
